# Taurodontism

Organism: Homo sapiens
Source: Enrichr library Rare Diseases AutoRIF Gene Lists
Set type: genes associated with a disease
Resource: https://amp.pharm.mssm.edu/geneshot/

Genes (59):
- MBP (myelin basic protein)
- SMO (smoothened, frizzled class receptor)
- PITX2 (paired like homeodomain 2)
- POLE (DNA polymerase epsilon, catalytic subunit)
- MSX2 (msh homeobox 2)
- DLX4 (distal-less homeobox 4)
- CASP3 (caspase 3)
- COL1A1 (collagen type I alpha 1 chain)
- TGIF1 (TGFB induced factor homeobox 1)
- SRI (sorcin)
- AMELX (amelogenin X-linked)
- IKBKG (inhibitor of nuclear factor kappa B kinase regulatory subunit gamma)
- COL1A2 (collagen type I alpha 2 chain)
- GLI1 (GLI family zinc finger 1)
- TWIST1 (twist family bHLH transcription factor 1)
- GREM2 (gremlin 2, DAN family BMP antagonist)
- MSX1 (msh homeobox 1)
- IRF6 (interferon regulatory factor 6)
- NFIC (nuclear factor I C)
- STAR (steroidogenic acute regulatory protein)
- EDA (ectodysplasin A)
- CTNS (cystinosin, lysosomal cystine transporter)
- MMP20 (matrix metallopeptidase 20)
- BCR (BCR activator of RhoGEF and GTPase)
- CPD (carboxypeptidase D)
- RUNX2 (RUNX family transcription factor 2)
- PAX9 (paired box 9)
- ENAM (enamelin)
- ARSB (arylsulfatase B)
- KRT17 (keratin 17)
- HP (haptoglobin)
- WNT10A (Wnt family member 10A)
- IKBKB (inhibitor of nuclear factor kappa B kinase subunit beta)
- SATB2 (SATB homeobox 2)
- TFAP2B (transcription factor AP-2 beta)
- TG (thyroglobulin)
- MCC (MCC regulator of Wnt signaling pathway)
- ALPL (alkaline phosphatase, biomineralization associated)
- PTH (parathyroid hormone)
- DLX3 (distal-less homeobox 3)
- EVC (EvC ciliary complex subunit 1)
- WNT7A (Wnt family member 7A)
- KLK4 (kallikrein related peptidase 4)
- SMS (spermine synthase)
- ADM (adrenomedullin)
- WNT10B (Wnt family member 10B)
- BMP4 (bone morphogenetic protein 4)
- SCD (stearoyl-CoA desaturase)
- ABO (ABO, alpha 1-3-N-acetylgalactosaminyltransferase and alpha 1-3-galactosyltransferase)
- EDAR (ectodysplasin A receptor)
- AXIN2 (axin 2)
- CCS (copper chaperone for superoxide dismutase)
- EDARADD (EDAR associated via death domain)
- CAST (calpastatin)
- PAX3 (paired box 3)
- DSPP (dentin sialophosphoprotein)
- SIRPA (signal regulatory protein alpha)
- CIC (capicua transcriptional repressor)
- MPG (N-methylpurine DNA glycosylase)
